Organism: Drosophila melanogaster
Source: Gene Ontology annotations
Aspect: molecular function
Evidence codes: IBA biological aspect of ancestor; IDA direct assay; IEA electronic annotation; ISS sequence or structural similarity

Genes annotated directly (9):
- CG7139 (uncharacterized protein): enables, ISS
- DNaseII (Deoxyribonuclease II): enables, ISS; IEA
- Drep4 (DNA fragmentation factor-related protein 4): enables, IDA (part of apoptotic DNA fragmentation) PMID:35236824; IEA
- Gen: enables, IDA PMID:15576351
- mei-9 (meiotic 9): enables, IEA
- Mlh1 (Mlh1): contributes to, IBA
- mre11 (meiotic recombination 11): enables, IEA
- Pms2 (Pms2): contributes to, IBA
- slx1 (nuclease slx1): enables, ISS; IEA

Genes annotated directly: enables, IBA (15):
- CG12917 (uncharacterized protein)
- CG14062 (uncharacterized protein)
- CG14118 (uncharacterized protein)
- CG14120 (uncharacterized protein)
- CG33346 (uncharacterized protein)
- CG3819 (uncharacterized protein)
- CG42391 (uncharacterized protein)
- CG6839 (uncharacterized protein)
- CG8679 (uncharacterized protein)
- EndoG
- Sid (Stress induced DNase)
- Tengl1 (Testis EndoG-Like 1)
- Tengl2 (Testis EndoG-Like 2)
- Tengl3 (Testis EndoG-Like 3)
- Tengl4 (Testis EndoG-Like 4)

Further genes annotated to more specific terms (16):
RpLP0, Ogg1, Fen1, Rrp1, mus81, Dna2, Dcr-2, Nthl1, Ude, AlkB, Dcr-1, mus201, CG6171, tos, Tudor-SN, RpS3

GO term: DNA endonuclease activity
Catalysis of the cleavage of ester linkages within deoxyribonucleic acid by creating internal breaks.
Identifier: GO:0004520
Synonyms: endodeoxyribonuclease activity
Parent terms: is a endonuclease activity; is a DNA nuclease activity
Child terms with annotated genes: single-stranded DNA endonuclease activity (17); DNA-(apurinic or apyrimidinic site) endonuclease activity (7); DNA endonuclease activity, producing 5'-phosphomonoesters (11); DNA endonuclease activity, producing 3'-phosphomonoesters (5); flap endonuclease activity (7); double-stranded DNA endonuclease activity (13)
